Organism: Mus musculus (genes given as human orthologs)
Source: Harmonizome dataset MPO Gene-Phenotype Associations
Set type: phenotype
Association: gene-phenotype associations from phenotyping studies of knockout mice
Measurement: association by various assays depending on phenotype

Genes (17):
- AARS1 (alanyl-tRNA synthetase 1)
- ARPC2 (actin related protein 2/3 complex subunit 2)
- BMP7 (bone morphogenetic protein 7)
- C8orf44-SGK3 (C8orf44-SGK3 readthrough)
- CTSV (cathepsin V)
- DSG4 (desmoglein 4)
- HERC3 (HECT and RLD domain containing E3 ubiquitin protein ligase 3)
- KDM7A (lysine demethylase 7A)
- MYO6 (myosin VI)
- OXR1 (oxidation resistance 1)
- PEX3 (peroxisomal biogenesis factor 3)
- RHOT2 (ras homolog family member T2)
- SCD (stearoyl-CoA desaturase)
- SLC16A2 (solute carrier family 16 member 2)
- TMEM98 (transmembrane protein 98)
- TMPRSS6 (transmembrane serine protease 6)
- TRAF3IP3 (TRAF3 interacting protein 3)

Gene list: abnormal hair follicle outer root sheath morphology
any structural anomaly of the outermost layer of the hair follicle that merges proximally with the basal layer of the interfollicular epidermis and distally with the hair bulb (Mammalian Phenotype Ontology, MP_0010684)
Link: http://www.informatics.jax.org/searches/Phat.cgi?id=MP:0010684
